Gene set: MP_ABNORMAL_REGULATORY_T_CELL_MORPHOLOGY
Species: Mus musculus
Database: MSigDB 2026.2.Mm, Mammalian Phenotype Ontology
Description: any structural anomaly of the specialized subpopulation of T cells that act to suppress activation of the immune system and thus maintain immune system homeostasis and prevent pathological self-reactivity; these may include T cells that express the CD8 transmembrane glycoprotein (CD8-positive T cells), those that express CD4 and CD25 (CD4-positive, CD25-positive regulatory T cells or Tregs) and other T cell types that have suppressor function
Exact source: MP:0004941

Members (118):
Aire, Arhgef1, Arl4d, Arpc1b, B4galt3, Bach2, Batf, Bcl2l11, C9orf72, Card11, Carmil2, Ccl27a, Cd1d1, Cd22, Cd247, Cd27, Cd28, Cd38, Cd40lg, Cd5, Cd70, Cd86, Cfap119, Cog6, Colgalt2,
Ctsl, Cttnbp2, Cyrib, Dcaf15, Diaph1, Dph6, Duoxa2, E2f1, Elmo1, Fads1, Fgl2, Foxn4, Foxp3, Gm5148, Gmds, Gpr15, H2-Ab1, Hbs1l, Hcfc2, Ier3, Ikbkb, Ikbkg, Ikzf1, Il15, Il1rl2,
Il2, Il27, Il2rb, Il36g, Itk, Krt1, Lair1, Lancl2, Lgals9, Lig4, Lrba, Lrrc8a, Ltn1, Map3k14, Marchf1, Mir125a, Mir146, Mir155, Mmp20, Myct1, Ncf2, Nckap1l, Nfatc1, Nfic, Nfkb1,
Nfkbia, Nup210, Pax5, Pclaf, Pdcd1, Pepd, Pi16, Pik3r1, Pip4k2c, Ptgdr, Ptpn22, Ptpn6, Rasgrp1, Rwdd1, Sell, Setd5, Sh2b3, Siglecg, Siglech, Sik3, Spred1, Stat5b, Stim1, Sytl1, Tap1,
Tespa1, Tgfa, Tgfb1, Thbs1, Themis, Tnk2, Tox, Traf3ip3, Trex1, Trim56, Txnip, Usp17lc, Vdr, Xcl1, Xrcc5, Zap70, Zfp335, Zscan10
